Gene list: Plasmacytoid Dendritic Cell, human - Blood
Species: Homo sapiens
Database: Enrichr library HuBMAP ASCTplusB augmented 2022
Set type: marker genes of a cell type
Resource: https://hubmapconsortium.github.io/ccf-asct-reporter/

Genes (103):
- ACSF2 (acyl-CoA synthetase family member 2)
- CCL5 (C-C motif chemokine ligand 5)
- CD19 (CD19 molecule)
- CD2 (CD2 molecule)
- CD247 (CD247 molecule)
- CD3E (CD3 epsilon subunit of T-cell receptor complex)
- CD8A (CD8 subunit alpha)
- CD8B (CD8 subunit beta)
- CST7 (cystatin F)
- CTSW (cathepsin W)
- EOMES (eomesodermin)
- FASLG (Fas ligand)
- FCRLA (Fc receptor like A)
- FGFBP2 (fibroblast growth factor binding protein 2)
- GNLY (granulysin)
- GZMA (granzyme A)
- GZMB (granzyme B)
- GZMH (granzyme H)
- GZMM (granzyme M)
- IGHA1 (immunoglobulin heavy constant alpha 1)
- IGHA2 (immunoglobulin heavy constant alpha 2 (A2m marker))
- IGHD (immunoglobulin heavy constant delta)
- IGHG1 (immunoglobulin heavy constant gamma 1 (G1m marker))
- IGHG2 (immunoglobulin heavy constant gamma 2 (G2m marker))
- IGHG3 (immunoglobulin heavy constant gamma 3 (G3m marker))
- IGHM (immunoglobulin heavy constant mu)
- IGHV1-18 (immunoglobulin heavy variable 1-18)
- IGHV1-46 (immunoglobulin heavy variable 1-46)
- IGHV1-69-2 (immunoglobulin heavy variable 1-69-2)
- IGHV2-5 (immunoglobulin heavy variable 2-5)
- IGHV3-11 (immunoglobulin heavy variable 3-11)
- IGHV3-15 (immunoglobulin heavy variable 3-15)
- IGHV3-21 (immunoglobulin heavy variable 3-21)
- IGHV3-23 (immunoglobulin heavy variable 3-23)
- IGHV3-30 (immunoglobulin heavy variable 3-30)
- IGHV3-33 (immunoglobulin heavy variable 3-33)
- IGHV3-48 (immunoglobulin heavy variable 3-48)
- IGHV3-49 (immunoglobulin heavy variable 3-49)
- IGHV3-7 (immunoglobulin heavy variable 3-7)
- IGHV3-74 (immunoglobulin heavy variable 3-74)
- IGHV4-34 (immunoglobulin heavy variable 4-34)
- IGHV4-39 (immunoglobulin heavy variable 4-39)
- IGHV4-59 (immunoglobulin heavy variable 4-59)
- IGHV5-51 (immunoglobulin heavy variable 5-51)
- IGKC (immunoglobulin kappa constant)
- IGKV1-12 (immunoglobulin kappa variable 1-12)
- IGKV1-16 (immunoglobulin kappa variable 1-16)
- IGKV1-17 (immunoglobulin kappa variable 1-17)
- IGKV1-27 (immunoglobulin kappa variable 1-27)
- IGKV1-5 (immunoglobulin kappa variable 1-5)
- IGKV1-9 (immunoglobulin kappa variable 1-9)
- IGKV1D-39 (immunoglobulin kappa variable 1D-39)
- IGKV2-24 (immunoglobulin kappa variable 2-24)
- IGKV2-30 (immunoglobulin kappa variable 2-30)
- IGKV3-11 (immunoglobulin kappa variable 3-11)
- IGKV3-15 (immunoglobulin kappa variable 3-15)
- IGKV3-20 (immunoglobulin kappa variable 3-20)
- IGKV4-1 (immunoglobulin kappa variable 4-1)
- IGLC1 (immunoglobulin lambda constant 1)
- IGLC2 (immunoglobulin lambda constant 2)
- IGLC3 (immunoglobulin lambda constant 3 (Kern-Oz+ marker))
- IGLL5 (immunoglobulin lambda like polypeptide 5)
- IGLV1-40 (immunoglobulin lambda variable 1-40)
- IGLV1-44 (immunoglobulin lambda variable 1-44)
- IGLV1-47 (immunoglobulin lambda variable 1-47)
- IGLV1-51 (immunoglobulin lambda variable 1-51)
- IGLV2-11 (immunoglobulin lambda variable 2-11)
- IGLV2-14 (immunoglobulin lambda variable 2-14)
- IGLV2-23 (immunoglobulin lambda variable 2-23)
- IGLV2-8 (immunoglobulin lambda variable 2-8)
- IGLV3-1 (immunoglobulin lambda variable 3-1)
- IGLV3-19 (immunoglobulin lambda variable 3-19)
- IGLV3-21 (immunoglobulin lambda variable 3-21)
- IGLV3-25 (immunoglobulin lambda variable 3-25)
- IGLV6-57 (immunoglobulin lambda variable 6-57)
- IGLV7-46 (immunoglobulin lambda variable 7-46)
- IL18RAP (interleukin 18 receptor accessory protein)
- IL2RB (interleukin 2 receptor subunit beta)
- JCHAIN (joining chain of multimeric IgA and IgM)
- KLHL14 (kelch like family member 14)
- KLRK1 (killer cell lectin like receptor K1)
- LCK (LCK proto-oncogene, Src family tyrosine kinase)
- MS4A1 (membrane spanning 4-domains A1)
- NCR3 (natural cytotoxicity triggering receptor 3)
- NKG7 (natural killer cell granule protein 7)
- PNOC (prepronociceptin)
- PRF1 (perforin 1)
- PYHIN1 (pyrin and HIN domain family member 1)
- S1PR5 (sphingosine-1-phosphate receptor 5)
- SAMD3 (sterile alpha motif domain containing 3)
- SEPTIN1 (septin 1)
- SERPINF1 (serpin family F member 1)
- SH2D2A (SH2 domain containing 2A)
- SKAP1 (src kinase associated phosphoprotein 1)
- TBX21 (T-box transcription factor 21)
- TIGIT (T cell immunoreceptor with Ig and ITIM domains)
- TNFRSF17 (TNF receptor superfamily member 17)
- TRAC (T cell receptor alpha constant)
- TRBC1 (T cell receptor beta constant 1)
- TRDC (T cell receptor delta constant)
- TRGC2 (T cell receptor gamma constant 2)
- XCL2 (X-C motif chemokine ligand 2)
- ZAP70 (zeta chain of T cell receptor associated protein kinase 70)
